RUNX1 (RUNX family transcription factor 1) (part 2 of 9)
Homo sapiens, UniBind robust binding sites

Method: ChIP-seq peaks with a well-placed motif match, within 1000 bases of a transcription start site; from most of the collection's experiments

Genes with a site, most supported first, continued:
KAT6B, CC2D2B, MIR609, MCMBP, BUB3, AL731577.2, ENSG00000289280, ENSG00000289568, IFITM2, ENSG00000288681, TAF10, RNF141, H3P33, LDHA, TSG101, ENSG00000289499, ZDHHC13, PAX6, ENSG00000227160, TRAF6, ENSG00000280331, OR4D9, MS4A3, CCDC88B, SSH3,
TBC1D10C, STARD10, ENSG00000285693, SMCO4, AP002755.1, CENATAC, ENSG00000255121, DPAGT1, MSANTD2, MSANTD2-AS1, ENSG00000289093, WNT5B, LOC124902860, ZNF384, ENSG00000289303, RNU7-60P, LRP6, ARHGDIB, KRAS, AC087239.1, ENSG00000289928, SENP1, PFKM, ENSG00000269514, ENSG00000258017,
TMT1A, ENSG00000289695, IGFBP6, CBX5, HNRNPA1, ENSG00000289154, ZC3H10, MYL6, MYL6B-AS1, PAN2, CNOT2, PRANCR, PHLDA1, LOC105369908, LINC02453, ENSG00000289557, PLBD2, SBNO1, SBNO1-AS1, MIR8072, SCARB1, CRYL1, SPATA13-AS1, HMGB1, USPL1,
RB1, RB1-DT, MIR3613, INTS6-AS1, DHRS12, ENSG00000231856, MRPS31P5, MYCBP2, LOC127898562, ENSG00000280734, TMTC4, TM9SF1, ENSG00000288820, CTSG, TTC6, CNIH1, TMED10, AL691403.2, TDP1, VRK1, LINC02352, OIP5-AS1, MFAP1, MNS1, AC069368.2,
ARIH1, ENSG00000261423, ETFA, ENSG00000284709, ENSG00000260608, ENSG00000291028, PDE8A, MRPS11, MRPL46, LINC01585, RCCD1, AC106028.2, PCSK6, PCSK6-AS1, SRRM2, SRRM2-AS1, REXO5, POLR3E, AC009133.2, ENSG00000280607, CDIPT, CDIPTOSP, AC120114.2, ITGAX, ADCY7,
HERPUD1, AC027682.2, AC027682.3, AC020978.5, SMPD3, AC099521.3, CPNE7, VPS53, ENSG00000229782, MED31, C17orf100, BACC1, CHRNB1, RPL26, ENSG00000263809, ENSG00000288750, NDEL1, GAS7, TRPV2, AC093484.2, ATAD5, PEX12, ENSG00000279119, ENSG00000278954, DNAJC7,
AC100793.4, ATXN7L3-AS1, KIF18B, ENSG00000267334, ENSG00000291175, PNPO, ENSG00000234494, ABI3, GNGT2, SCPEP1, TSPOAP1-AS1, LOC124904154, GNA13, USH1G, OTOP2, GRB2, MIR3678, MRPL38, MCRIP1, SIRT7, ASPSCR1, MPPE1, RPRD1A, RBFA, ENSG00000267036,
FSTL3, REEP6, MKNK2, GNA11, TICAM1, UHRF1, TRAPPC5, ENSG00000267174, RAB3D, RAD23A, C19orf53, AC008686.1, MIR27A, MIR23A, MIR24-2, ADGRL1-AS1, TECR, MIR639, GDF15, UBA52, ENSG00000213999, ENSG00000064489, RFXANK, BORCS8, ZFP30,
DYRK1B, PSMC4, ZNF221, QPCTL, SNRPD2, ZC3H4, SAE1, RPL13A, MIR150, NR1H2, ENSG00000269403, KMT5C, AC020922.4, UBE2S, ZNF550, LOC124904784, ENSG00000267858, CYS1, PUM2, CENPO, PTRHD1, CYP1B1-AS1, HNRNPLL, CALM2, FBXO11,
LOC105374593, GMCL1, STAMBP, LOXL3, PARTICL, GGCX, EIF2AK3, RPIA, LYG2, SLC67A2, TMEM182, CKAP2L, IL1RN, RALB, TANK, ENSG00000224467, GORASP2, HAT1, HNRNPA3, AC079305.3, MIR4444-1, IFT70B, GLS, C2orf69, LOC101927687,
CARF, WDR12, RAPH1, PLEKHM3, EPHA4, ENSG00000290097, ACKR3, LOC100289473, SNRPB, MRPS26, ZNF133, XRN2, AL117332.1, ENSG00000278041, ACSS1, EDEM2, BLCAP, AL109614.1, CTNNBL1, L3MBTL1, PLTP, ZNF335, ELMO2, ZNFX1, ZFAS1,
SNORD12C, ENSG00000277830, ADNP-AS1, STX16, STX16-NPEPL1, FNDC11, RTEL1-TNFRSF6B, ENSG00000268858, AP000477.2, CFAP298, CFAP298-TCP10L, ENSG00000205622, MX2, ZNF295-AS1, UMODL1-AS1, MCM3AP, YBEY, BID, IGLV1-40, CABIN1, ADORA2A, Z99774.1, MIATNB, ENSG00000275942, ENSG00000276991,
PITPNB, TTC28-AS1, ENSG00000277460, RNF185, MIR3928, PISD, AL022313.2, CIMIP4, DMC1, APOBEC3B, ATF4, PARVB, ENSG00000235159, ENSG00000289044, MAPK11, ARSA, ENSG00000289244, CRBN, EGOT, RAD18, CHCHD4, TMEM43, NKIRAS1, CLASP2, PDCD6IP,
PDCD6IP-DT, AC099782.2, CAMP, RNF123, MANF, ENSG00000288988, TLR9, GNL3, PBRM1, SELENOK, ENSG00000289063, SLC25A26, CLDND1, CLDND1-AS1, CEP97, NXPE3, DIMT1P1, LRRC58, BTNL12P, PLXNA1, AC108673.2, ASTE1, NEK11, ENSG00000286396, ENSG00000279320,
MED12L, ENSG00000240875, GOLIM4, SKIL, PIK3CA-DT, SNHG33, SENP2, BCL6, UBXN7, GRPEL1, WDR1, RNA5SP155, ENSG00000289865, ARAP2-AS1, APBB2, TEC, CENPC, USO1, NUP54, ENSG00000286074, MRPL1, ARHGAP24, MAPK10, AFF1, LOC101929577,
MAD2L1, ENSG00000250938, FGF2, ENSG00000288785, MSMO1, WWC2, WWC2-AS2, ACSL1, AC084871.1, WDR70, FYB1, PRKAA1, ENSG00000288911, ENSG00000286656, ENSG00000289206, ENSG00000177738, MRPS30, MRPS30-DT, PELO-AS1, ANKRD55-AS1, MRPS27, XRCC4, TMEM167A, TMED7, TMED7-TICAM2,
HINT1, LINC02863, SKP1, CDKL3, HSPA9, APBB3, SLC35A4, NR3C1, CLINT1, UBLCP1, ENSG00000288764, KIAA1191, NOP16, HIGD2A, DBN1, ENSG00000280161, TRIM52, ENSG00000248275, ENSG00000271361, ENSG00000288612, TPMT, AIF1, GPSM3, GLO1, KCNK5,
HSP90AB1, SUPT3H, TNFRSF21, DST, TSTD3P, LOC105377918, ENSG00000284999, AL359711.2, ENSG00000226440, ENSG00000281613, GOPC, ENSG00000280155, STX7, LOC124901407, SHPRH, STXBP5-AS1, AC093734.1, LINC02983, ZDHHC4, ANKMY2, BZW2, SNX10, PLEKHA8, PSMA2, MRPL32,
ENSG00000256646, LINC03209, HUS1, UPP1, FIGNL1, ENSG00000290114, CCT6A, PSPH, SBDSP1, CLDN4, CCL24, FZD1, ENSG00000275834, SDHAF3, LOC105375423, FAM185A, AC105052.5, DOCK4, ZNF277, TMEM168, ENSG00000226962, IRF5, ZC3HC1, ENSG00000214106, LONRF1,
LOC124900256, RHOBTB2, TNFRSF10B-AS1, TNFRSF10B, AC090739.1, FNTA, ENSG00000253186, MRPL15, NSMAF, AC113143.3, CA13, ENSG00000258256, PDP1, MIR378D2HG, INTS8, FBXO43, ANKRD46, ENSG00000253320, NDUFB9, TATDN1, PVT1, DNAAF11, ST3GAL1, ENSG00000261220, FBXL6,
AK3, AL353151.2, BAG1, CHMP5, CCL19, TOMM5, ENSG00000256966, CARNMT1, FRMD3-AS1, SYK, FAM120AOS, ABL1, UXT, UXT-AS1, ENSG00000280116, ENSG00000289245, ZC4H2, RTL8A, DKC1, MTHFR, CLCN6, PLOD1, SLC66A1, AKR7A2, MICOS10,
MICOS10-DT, ENSG00000270136, PNRC2, MIR4425, RCC1, KHDRBS1, ZMYM6, ENSG00000271741, AGO3, ADPRS, TRAPPC3, MIR6732, ZMPSTE24, ENSG00000259943, ZNF684, KIF2C, NSUN4, TTC39A, OMA1, AL035411.3, PGM1, AL353771.1, DNAI3, STXBP3, PSMA5,
RSBN1, AL137856.1, TTF2, CD101-AS1, LOC105378933, AL139420.2, PEX11B, GNRHR2, LOC124904613, MINDY1, LYSMD1, ENSG00000163156, TUFT1, AL365436.2, ATP8B2, FCRL6, TIPRL, ENSG00000289432, ABL2, TSEN15, RGS2, DENND1B, NAV1, PTPN7, REN,
MAPKAPK2, LPGAT1, LPGAT1-AS1, ATF3, ENSG00000282718, RPS6KC1, EPRS1, PSEN2, RHOU, COG2, ARID4B, GGPS1, TFB2M, CNST, ENSG00000286747, ASB13, PFKFB3-AS1, USP6NL-AS1, ENKUR, APBB1IP, ACBD5, AL160291.1, CUL2, ZNF33B, LOC105378268,
WDFY4, REEP3, MRPL35P2, ENSG00000230526, MICU1, ZCCHC24, KLLN, MLDHR, ACTA2, IFIT1, PANK1, PANK1-AS1, TNKS2, TNKS2-DT, FRAT2, ENSG00000225850, SLF2, AL138762.1, SFXN3, ELOVL3, RPS15AP29, TAF5, SMC3, ENSG00000288938, PLEKHA1,
IKZF5, ACADSB, SLC67A1, SMPD1, IPO7, CTR9, ENSG00000255400, UEVLD, ARL14EP, ARL14EP-DT, CSTF3, CSTF3-DT, CD59, ENSG00000289990, DGKZ, AMBRA1, CKAP5, LRP4-AS1, SLC39A13, LINC02739, OSBP, TMEM216, INCENP, AP002793.1, RNU2-2,
PLAAT5, COX8A, ENSG00000256100, STIP1, ENSG00000289486, PPP1R14B, PPP1R14B-AS1, AP005273.1, ENSG00000270775, SLC22A20P, RELA, RELA-DT, RCE1, FCHSD2, P2RY6, PAAF1, COA4, LOC100421622, CCDC90B, ENSG00000255234, C11orf97, CUL5, AP003307.1, ESAM-AS1, DCP1B,
AC005342.1, ENSG00000246627, ENSG00000255966, COPS7A, ENSG00000288814, RIMKLB, APOLD1, EPS8, TM7SF3, CAPRIN2, ABCD2, ENSG00000273015, RHEBL1, TUBA1B, NCKAP5L, BCDIN3D-AS1, RACGAP1, GALNT6, RARG, ENSG00000257477, TESPA1, RPS26, AC034102.3, PA2G4, AC034102.6,
RNA5SP362, SLC35E3, ZFC3H1, THAP2, PHLDA1-AS1, METTL25, CCDC59, AC091214.1, MRPL42, SOCS2, SOCS2-AS1, GLT8D2, ALKBH2, ATP2A2, ENSG00000289311, VPS33A, ENSG00000256861, FLT3, ALOX5AP, BRCA2, ZAR1L, N4BP2L2, TRIM13, RPS4XP16, CKAP2,
CKAP2-DT, TDRD3, DIS3, PIBF1, SLITRK1, DNAJC3-DT, ERCC5, EFNB2, ING1, ZNF219, METTL3, SALL2, RNF31, PSME2, ENSG00000259529, IPO4, AL136295.17, HEATR5A, HEATR5A-DT, SRP54, ENSG00000258704, ENSG00000151327, NFKBIA, MBIP, AL132857.1,
ENSG00000289531, DMAC2L, DDHD1, DDHD1-DT, ZBTB25, ZBTB1, HSPA2, HSPA2-AS1, ACTN1, AC007686.3, IRF2BPL, CALM1, CCDC88C, TNFAIP2, ENSG00000259717, ENSG00000289917, BRF1, MKRN3, ENSG00000291258, FMN1, EMC4, LTK, SHC4, EID1, SNORD3P1,
SLTM, AAGAB, IQCH, ADPGK, ENSG00000277718, NEIL1, ENSG00000275645, POLG, POLG-DT, KIF7, SNRPA1, SNRPA1-DT, WDR24, Z92544.2, MGRN1, NUBP1, ENSG00000289073, ENSG00000241641, KNOP1, IQCK, COG7, LOC124903667, AC145285.6, TUFM, KCTD13,
ENSG00000247735, ZNF768, ENSG00000278922, MIR762HG, MIR4519, STX4, LOC100421259, AC096996.3, LONP2, LINC02128, RNU1-123P, EDC4, NFATC3, SLC7A6OS, PRMT7, AP1G1, ATXN1L, ZNRF1, IRF8, CBFA2T3, PELP1, PELP1-DT, RNF167, SLC25A11, RABEP1,
CYB5D1, NAA38, PIGL, FLCN, ENSG00000264187, COPS3, AC124066.1, PIGS, SUPT6H, SDF2, FAM222B, AC127024.2, MYO1D, MYO1D-DT, TAF15, AC015849.2, MIR4734, PSMD3, STAT3, AC067852.3, NBR2, ENSG00000279602, ARHGAP27, FAM117A, KAT7,
ENSG00000249176, CUEDC1, RAD51C, TEX14, IGBP1C, TUBD1, RPS6KB1, PSMC5, FTSJ3, RPL17P41, LOC105274304, MGAT5B, TK1, AFMID, CYTH1, AC120024.1, MIR4525, ENSG00000288807, TYMS, ENSG00000176912, AP001178.1, ANKRD12, NDUFV2-AS1, CEP76, PSMG2,
AP005482.2, ABHD3, RIOK3, AC011815.2, ELP2, SLC39A6, ENSG00000288917, ENSG00000267764, ACAA2, SCARNA17, ENSG00000252139, ENSG00000267322, CXXC1, NARS1, PHLPP1, SBNO2, FAM174C, ZNF554, SMIM24, FZR1, PRAM1, C19orf38, AC018761.2, MISP3, ASF1B,
RASAL3, REX1BD, RBM42, ZNF790, ZNF573, ENSG00000267422, TSLIG3C, ACTN4, ENSG00000269588, ZNF546, PLD3, RPS19, GEMIN7, PPP1R13L, POLR1G, EML2-AS1, ENSG00000279161, DACT3, DACT3-AS1, DHX34, ENSG00000288827, MIR4751, POLD1, SIGLEC17P, PPP2R1A,
ZNF160, ZNF460, ZNF460-AS1, ZNF8-ERVK3-1, ZNF8-DT, ZNF8, TRIM28, RN7SL525P, UBE2M, TMEM18, TMEM18-DT, ID2-AS1, ADAM17, ENSG00000271855, GTF3C2, GTF3C2-AS2, EHD3, TTC27, LTBP1, NDUFAF7, CEBPZ, LOC100506235, VPS54, LINC01800, ENSG00000226819,
PLEK, ENSG00000203395, FBXO48, ARHGAP25, NFU1, MCEE, MPHOSPH10, EXOC6B, DOK1, ST3GAL5, KANSL3, TSLIG2, ENSG00000272994, ACTR3, AC110769.2, MCM6, NR4A2, PKP4, METTL8, DCAF17, HSPE1, HSPE1-MOB4, BZW1, BZW1-AS1, NDUFB3,
HYCC2, ALS2, ICA1L, CMKLR2, FASTKD2, MDH1B, TUBA4B, TUBA4A, STK11IP, AC093915.1, HDAC4, PPP1R7, PASK, SDCBP2, SDCBP2-AS1, CPXM1, CDS2, TRMT6, MCM8, ENSG00000286235, TPX2, ENSG00000289492, ASXL1, ITCH, ENSG00000289720,
ERGIC3, AL035420.1, DLGAP4, MIR6871, CTSA, NEURL2, ENSG00000274760, ADNP, FAM217B, ENSG00000273154, MIR6813, ADAMTS1, LINC01671, ITGB2, BCL2L13, HIRA, IGLV3-9, ENSG00000289120, HPS4, MYH9, CCDC134, TBC1D22A, TRCR1, MIR3667HG, TRNT1,
AC022001.2, RPL32, RAB5A, EFHB, CMC1, H3P11, UBP1, RPL14, NME6, ENSG00000289043, SLC25A20, ARF4, ROBO1, HHLA2, SPICE1, ENSG00000285943, ATP6V1A, GRAMD1C, ZBTB20-AS4, ARHGAP31, ACAD9-DT, COPB2, COPB2-DT, HPS3, GPR171,
MBNL1, LINC00886, NMD3, AC069243.1, SEC62, FHL1P1, TNIK, ENSG00000279673, PIK3CA, MCCC1, B3GNT5, ABCF3, DGKG, DNAJB11, TBCCD1, GPS2P2, ACAP2, TNK2, AC124944.3, FYTTD1, DRC9, ZNF141, ENSG00000248564, AC079140.6, ENSG00000250634,
ENSG00000289201, ATP5MGP3, NFXL1, SCFD2, CEP135, DCK, ANKRD17, ANKRD17-DT, CFAP299, PLAC8, PPP3CA, LEF1-AS1, LINC02377, GAB1, GUSBP5, C4orf46, ETFDH, GALNT7-DT, AC106895.1, AGA, CDKN2AIP, MRPL36, MED10, ENSG00000287031, CCT5,
ATPSCKMT, OTULIN, OTULIN-DT, RPL9P17, TMEM183AP2, IL7R, SKP2, LMBRD2, NADK2, GAPT, RPL35AP14, MAST4, MEF2C-AS1, RHOBTB3, CCDC112, LMNB1, LMNB1-DT, ENSG00000280987, MZB1, GRPEL2, ENSG00000285736, HMGXB3, TIGD6, IRGM, LINC01366,
RPL26L1, RPL26L1-AS1, GPRIN1, UIMC1, LTC4S, LINC01962, GMDS, GMDS-DT, AL031123.5, RREB1, AL139095.5, JARID2, MYLIP, LOC105374971, LINC02828, SLC17A3, H4C1, H4C3, ENSG00000289447, H4C8, H2BC12, H4C13, DDX39B, DDX39B-AS1, SNORD84,
SNRPC, CNPY3, ENSG00000287825, ZNF318, ENSG00000287055, RUNX2, CD2AP, ENSG00000270761, GCLC, ENSG00000227706, AL713998.4, SYNCRIP, SLC35A1, SESN1, CEP57L1, SMPD2, PPIL6, AMD1, ENSG00000228624, SGK1, ABRACL, STXBP5, LOC645967, MTHFD1L, LOC115308161,
MIR3692, AL627422.2, MRPL18, DNAAF5, ENSG00000225981, RNF216, TOMM7, ENSG00000286703, IGF2BP3, CBX3, HNRNPA2B1, KBTBD2, COA1, SEC61G, SEC61G-DT, LINC03006, LOC100996437, TBL2, ADAM22, AC003991.1, TRRAP, MEPCE, ENSG00000184414, ENSG00000289886, LRCH4,
FBXO24, SLC12A9, SLC12A9-AS1, CUX1, DNAJB9, THAP5, CAPZA2, MIR182, SSMEM1, ENSG00000288882, NEIL2, CCDC25, ERLIN2, LOC102723701, LETM2, AC064807.3, LOC105375878, TRAM1, LACTB2-AS1, TMEM67, MIR378D2, ATAD2, ZFAT, CHRAC1, ENSG00000280326,
SPATC1, ZNF16, KDM4C, NDUFB6, RN7SKP114, VCP, PIGO, PIGO-AS1, LOC101927234, PCSK5, ERCC6L2, ERCC6L2-AS1, AL590705.1, ENSG00000254483, SUGT1P4-STRA6LP, ENSG00000225513, PTBP3, ALAD, TRAF1, PTGS1, GOLGA1, TOR2A, MIGA2, AL161785.2, ENSG00000288956,
FAM78A, RNU6ATAC, FBXW5, C8G, TRAPPC2, OFD1, XK, DDX3X, SLC9A7, ZC3H12B, EFNB1, P2RY10, CLDN2, STEEP1, AIFM1, AL139234.1, IKBKG, RPS4Y1, AC006040.1, MTCO3P12, MTATP8P1, MTATP6P1, PLEKHN1, TTC34, ENSG00000290109,
ENSG00000288636, RNU4-28P, PLA2G2C, STMN1, MIR3917, HMGN2, LOC105376892, XKR8, AL512288.1, PHACTR4, TRNAU1AP, SNHG12, SNORA44, SNORA16A, KPNA6, TXLNA, ZSCAN20, STK40, NDUFS5, MACF1, SMAP2, PPIH, IPO13, ENSG00000288573, LOC107984948,
RNU5F-1, TMEM69, ENSG00000230138, TCEANC2, TMEM59, MIR4781, ALG6, EFCAB7, SLC35D1, SPATA1, GNG5, ENSG00000224093, TLCD4, TLCD4-RWDD3, PRPF38B, ENSG00000290126, KCNC4, LOC101928718, ST7L, CAPZA1, ATP1A1-AS1, TBX15, NUDT17, MRPS21, ENSG00000203804,
GOLPH3L, POGZ, ENSG00000289935, CRTC2, IL6R-AS1, ASH1L, ARHGEF2, AL365181.3, LRRC71, SLAMF8, F11R, TSTD1, ENSG00000270149, USF1, ENSG00000289121, B4GALT3, AL592295.4, AL592295.5, C1orf220, ENSG00000289589, RGS16, ENSG00000289099, SWT1, TRMT1L, ENSG00000231547,
MYBPH, PPP1R15B, ENSG00000288934, IL10, CR1, DTL, INTS7, KCTD3, LYPLAL1, LYPLAL1-DT, RN7SKP276, TAF5L, TBCE, LGALS8-AS1, ZBTB18, ENSG00000290683, TRIM58, NET1, ENSG00000289934, PRPF18, THNSL1, AL359546.1, ZEB1, ZEB1-AS1, ARHGAP12,
CREM, AL392046.1, ZNF485, CAP1P2, WASHC2C, ENSG00000290460, NCOA4, SGMS1, ENSG00000226200, CTNNA3, RPL26P29, SUPV3L1, ENSG00000279406, ENSG00000288559, POFUT4, ENSG00000279689, NDST2, ENSG00000272916, GLUD1, LIPA, IFIT5, FRA10AC1, ZDHHC16, EXOSC1, ZFYVE27,
GOLGA7B, GOLGA7B-DT, SLC25A28, ENSG00000260475, SCD, ENSG00000231188, ARMH3, ENSG00000166272, NT5C2, PRDX3, INPP5F, EDRF1, EDRF1-DT, AL158835.2, PTPRE, STK32C, LRRC27, TUBGCP2, ZNF511, ZNF511-PRAP1, MTG1, SIGIRR, RPLP2, CHID1, ENSG00000230834,
CD81, TRIM5, TMEM9B, ENSG00000254860, ENSG00000289518, SBF2, CALCB, HIPK3, LMO2, CAPRIN1, LOC101929918, PEX16, ZNF408, ARHGAP1, ARFGAP2, ACP2, MIR4487, SLC39A13-AS1, FNBP4, AP002358.1, TCN1, SLC15A3, CD6, FADS3, BSCL2,
LINC02724, MEN1, ARL2, ARL2-SNX15, ZNRD2, ENSG00000260233, SIPA1, MRPL11, DPP3, ENSG00000255517, SPTBN2, ENSG00000255236, TESMIN, CLPB, ARRB1, AP003031.1, EMSY, EMSY-DT, INTS4, NARS2, PICALM, LOC101929104, LOC101929174, RDX, DIXDC1,
DLAT, ZBTB16, ENSG00000289230, FXYD2, ARCN1, HYOU1, CHEK1, ENSG00000288907, NFRKB, NINJ2, FOXM1, RHNO1, FERRY3, RAD51AP1, NCAPD2, MRPL51, ENSG00000285238, M6PR, LOC105369728, ENSG00000291107, PLEKHA5, PYROXD1, ITPR2, CPNE8, ENSG00000257718,
RAPGEF3, DHH-AS1, AC025154.1, SLC11A2, KRT77, SP7, ANKRD52, TSPAN31, XPOT, YEATS4, TSPAN8, TMTC3, CEP290, AC010201.3, UBE2N, CDK17, AC007513.1, NUP37, PARPBP, HSP90B1, TTC41P, MIR3652, CHST11, SART3, MAPKAPK5,
MAPKAPK5-AS1, ENSG00000292259, RASAL1, AC079384.2, TAOK3, PRKAB1, PRKAB1-AS1, RPLP0, PXN-AS1, RNF10, LOC128071547, P2RX7, SFSWAP, PXMP2, POLE, ZNF140, ZMYM5, AL355001.2, NUP58, AL590787.1, MTIF3, ENSG00000289827, PDS5B, CCDC169, CCDC169-SOHLH2,
PROSER1, NHLRC3, AL512506.1, SUCLA2, FNDC3A, ENSG00000176882, KPNA3, AL136301.1, WDFY2, ENSG00000250299, ENSG00000273784, POU4F1, UGGT2, ARHGEF7, PNP, RNASE3, RNASE2, HNRNPC, CHD8, TRAV5, TRAV18, TRAJ41, ACIN1, C14orf119, SLC7A8,
NGDN, DHRS4, DHRS4-AS1, DCAF11, FKBP3, DNAAF2, CDKL1, AL359397.1, PSMC6, MAPK1IP1L, FBXO34, FBXO34-AS1, TIMM9, KIAA0586, MAX, PNMA1, BBOF1, ENTPD5, CIPC, ENSG00000259164, TTC8, PPP4R3A, UBR7, GON7, DICER1,
SETD3, DYNC1H1, MEIS2, RNA5SP392, AC013356.3, DMXL2, PYGO1, ENSG00000285805, LINC00926, CIAO2A, UBL7, UBL7-DT, ENSG00000260103, AC012435.3, LOC124900366, CLK3, AC100835.1, FAM219B, COMMD4, AKAP13, MIR7-2, MIR3529, GDPGP1, CIB1, ENSG00000284626,
BLM, CRTC3-AS1, TARS3, LUC7L, BAIAP3, NAA60, ENSG00000140650, TMEM186, CARHSP1, CARHSP1-DT, HAPSTR1, ACSM1, NSMCE1-DT, NSMCE1, ALDOA, AC093512.1, PPP4C, YPEL3, YPEL3-DT, TBC1D10B, ZNF688, AC002310.2, ZNF668, ZNF267, PHKB,
ITFG1, SIAH1, CYLD, MIR3181, CYLD-AS1, POLR2C, DRC7, TRADD, THAP11, AC020978.4, SNTB2, ENSG00000260156, GLG1, ENSG00000268804, MAP1LC3B, CYBA, ZNF778, ZNF778-DT, LIAT1, LOC105371430, ENSG00000279340, OR1E2, NCBP3, ZZEF1, CYB5D2,
SPNS3, TXNDC17, KIAA0753, LOC122526780, MIR497, MIR195, TNFSF13, AC016876.3, CD68, DNAH2, GUCY2D, ERAL1, NUFIP2, C17orf75, SPACA3, NLE1, ENSG00000275613, RPL23, SNORA21, RDM1P5, RARA, TOP2A, CFAP97D1, EFTUD2, DNAAF19,
ACBD4, ENSG00000267278, SNF8, ENSG00000289021, FLJ40194, RSAD1, UTP18, VEZF1, CLTC, AC091271.1, CCDC47, DDX42, CEP95, AMZ2P1, ENSG00000227036, SLC39A11, NUP85, MIF4GD-DT, GALK1, RNF213, CHMP6, SLC16A3, CYBC1, AC130371.1, AP000894.4,
GAPLINC, SEH1L, ROCK1, RBBP8, AQP4-AS1, MAPRE2, CFAP53, MBD1, ME2, C18orf54, STARD6, MALT1, MALT1-AS1, ZNF407, ZNF516, MBP, BSG, PTBP1, ZBTB7A, SIRT6, ANKRD24, MPND, SH3GL1, AC011498.3, AC011498.1,
TIPE1, FEM1A, AC005523.1, NDUFA11, ENSG00000267740, VMAC, ENSG00000267314, RFX2-AS1, MLLT1, GTF2F1, MIR6790, SLC25A23, ENSG00000266950, TMED1, CCDC159, SWSAP1, AC024575.1, ZNF700, ENSG00000267179, ZNF442, MIR5684, DCAF15, RFX1, AC022098.4, IL27RA,
AC022098.2, ADGRE3, NR2F6, RAB3A, ZNF93, ZNF146, ZNF565, ZNF345, RASGRP4, ECH1, AXL, EXOSC5, BCKDHA, CIC, ZNF575, ZNF224, ZNF225-AS1, ZNF225, MYPOP, INAFM1, DBP, FTL, ZNF649, LENG8, PPP1R12C,
AC010327.8, PPP6R1, ZNF787, ZNF264, ZNF547, TRAPPC2B, ENSG00000268133, ZNF671, ZSCAN22, LOC105372480, ZNF446, AC012313.7, RSAD2, CMPK2, ID2, FAM228B, ZNF512, ENSG00000259080, ENSG00000270846, ENSG00000119812, QPCT, SOS1, MTA3, ACYP2, ENSG00000289065,
ENSG00000289627, RPS27A, CLHC1, CCT4, COMMD1, LINC01829, ETAA1, AC007881.2, MOGS, AC005041.5, ENSG00000290085, AC062037.3, USP39, RNF103, MRPS5, LINC02611, ENSG00000234177, UXS1, LIMS1, DPP10, DPP10-AS1, CCNT2, ENSG00000224043, RBM43, STK39,
PPIG, DLX2, DLX2-DT, SP3, MTX2, LINC01117, ZNF804A, LOC105373780, SLC40A1, AC005540.1, NABP1, ENSG00000288900, DNAH7, SF3B1, CFLAR-AS1, CD28, ENSG00000223725, CREB1, LOC105373854, CXCR1, USP37, CNOT9, RNF25, STK36, AC009974.2,
DNAJB2, WDFY1, ENSG00000286239, TRIP12, ITM2C, NUCLEOLIN, EIF4E2, TIGD1, MIR5001, D2HGDH, AC114730.1, ZCCHC3, NRSN2-AS1, STK35, RN7SL555P, CRLS1, MCM8-AS1, SLX4IP, SMIM26, ENSG00000284776, AL133343.1, PROCR, SNHG17, HNF4A-AS1, SERINC3,
CSE1L, CSE1L-DT, RIPOR3, RAE1, SYCP2, DIDO1, YTHDF1, PSMG1, PRDM15, LOC101928796, ATP6V1E1, MRPL40, GP1BB, TPST2, MIR3199-2, CCDC117, RHBDD3, EWSR1, GAS2L1, MTMR3, DEPDC5, Z82244.1, GGA1, JOSD1, RPL3,
SNORD43, ACO2, RRP7BP, PRR5-ARHGAP8, AL022328.3, TUBGCP6, ENSG00000288871, BHLHE40-AS1, TTLL3, AC087591.1, RPL15, NR1D2, CNOT10, GORASP1, AC092053.6, ZNF620, AC099541.1, NKTR, GASK1A, ZNF501, DHX30, QRICH1, ENSG00000290315, NICN1, ENSG00000283189,
IL17RD, CFAP20DC, ENSG00000243295, CD47, LINC01215, GTPBP8, AC074044.1, NAA50, ZNF148, ENSG00000289324, RPN1, ISY1, ISY1-RAB43, ENSG00000288996, UBA5, ACAD11, DBR1, ARMC8, MRPS22, PXYLP1, PLSCR1, CCNL1, ENSG00000260572, AC061708.1, MFN1,
RPL39L, ENSG00000289331, ENSG00000290021, LPP, LPP-AS2, XXYLT1-AS1, TFRC, RPL35A, MAEA, RNF4, ENSG00000249673, NOP14, GRK4, NSG1, STK32B, MAN2B2, CLNK, ENSG00000249334, LAP3, SMIM20, PCDH7, AC016687.2, KIT, KDR, CRACD,
ENSG00000270257, BMP2K, BMP2K-DT, PTPN13, HERC6, PYURF, PIGY, PIGY-DT, PPP3CA-DT, BANK1, MANBA, LEF1, CASP6, AC104779.1, SPRY1, RAB33B, RAB33B-AS1, ELMOD2, AC106871.1, TRIM2, DDX60L, SAP30-DT, SAP30, CASP3, ENSG00000286256,
MIR3945HG, CYP4V2, FLJ38576, NDUFS6, ZNF622, ENSG00000289112, SPEF2, RIMOC1, AC034238.2, MCIDAS, KIF2A, CWC27, ENSG00000229666, CDK7, ENSG00000285804, TNPO1, HOMER1, LINC03195, CETN3, CETN3-AS1, POLR3G, MBLAC2, AC008840.1, MACIR, FER,
SRFBP1, SLC12A2, SLC12A2-DT, ISOC1, UBE2B, ENSG00000273345, AC005355.1, CDC25C, ENSG00000120709, ANKHD1, ANKHD1-DT, ANKHD1-EIF4EBP3, MIR6831, TCERG1, ATOX1, MIR3142HG, LCP2, RAB24, PRELID1, AC008443.9, DUSP22, ENSG00000287265, RPS25P7, ENSG00000216657, ENSG00000285219,
E2F3, ENSG00000260455, H3C1, H2AC10P, H2BC10, ENSG00000290789, H3C9P, H2AC12, H2BC13, ENSG00000217862, H4C11, ZSCAN26, ENSG00000276302, LINC02569, LST1, SAYSD1, FOXP4-AS1, BEND6, RNA5SP208, CDC50A, TMEM30A-DT, ENSG00000220871, PNISR, ENSG00000228506, RNU6-527P,
BEND3, SCML4, SLC60A2, SLC60A2-DT, TBPL1, LOC128092253, TNFAIP3, ENSG00000237499, NHSL1, ESR1, SCAF8, TFB1M, TCP1, Z97205.1, SFT2D1, LOC100289495, PDCD2, TNRC18, ENSG00000290091, RPA3, TSPAN13, TRA2A, TAX1BP1, TAX1BP1-AS1, MTURN,
HERPUD2, HERPUD2-AS1, SEPTIN7-DT, YAE1-DT, YAE1, IKZF1, ENSG00000226767, LINC00174, LINC03011, AUTS2, BCL7B, GTF2I, GNAI1, CFAP69, ENSG00000289836, AC000065.2, SLC25A13, ZCWPW1, PLOD3, ZNHIT1, FIS1, IFT22, NAPEPLD, ORC5, CREB3L2,
AGK, AGK-DT, TCAF1, KRABD3, ENSG00000289473, MTMR9, AF131216.4, PSD3, CSGALNACT1, INTS10, XPO7, REEP4, BIN3, EGR3, TRIM35, SARAF, AC044849.1, POFUT3, DDHD2, AC084024.4, NSD3, AC087623.2, GGH, CSPP1, COPS5,
LY96, LOC124901966, PIP4P2, PTDSS1, SDC2, EIF3E, MAL2, TMEM65, LY6E, ENSG00000247317, PLPP6, ENSG00000214121, HAUS6, PRKACG, QNG1, NAA35, BICD2, FBP1, ZNF367, TDRD7, AL512590.3, SUSD1, AKNA, TNFSF8, PSMD5,
CERCAM, TOR1A, ENSG00000289000, SURF4, STKLD1, REXO4, AC079171.1, SCML2, TASL, MED14, ENSG00000234636, ELK1, AC232271.1, FAAH2, IL2RG, ENSG00000285171, CSTF2, LONRF3, ENSG00000237025, STAG2, ENSG00000232412, ARHGAP4, EMD, ACAP3, MXRA8,
LINC01770, TMEM52, RERE, PGD, FBXO6, FBXO42, NBPF1, SDHB, RCC2, ENSG00000290096, UBXN10, MIR6084, CDC42, RCAN3, TMEM50A, MAN1C1, PDIK1L, MED18, SRSF4, AL354919.2, YARS1, PPT1, SCMH1, ZMYND12, PPCS,
P3H1, SLC2A1, SLC2A1-DT, ELOVL1, ENSG00000288772, ARTN, PLK3, EIF2B3, EFCAB14, EPS15-AS1, SCP2, NDC1, ENSG00000290013, FGGY, HSD52, TM2D1, USP1, ITGB3BP, LEPR, ENSG00000181227, RABGGTB, SNORD45C, USP33, SAMD13, PKN2,
PKN2-AS1, GTF2B, LRRC8B, TGFBR3, DNTTIP2, RWDD3, RWDD3-DT, SNX7, SLC35A3, AC118553.1, ENSG00000283761, LAMTOR5, DDX20, HIPK1, RNVU1-14, AC245014.3, RNVU1-8, PRKAB2, ENSG00000180867, AC242426.2, BCL9, RNVU1-27, BOLA1, SF3B4, VPS45,
ENSG00000285184, APH1A, C1orf54, RPRD2, ARNT, VPS72, ZNF687, ZNF687-AS1, TDRKH, TDRKH-AS1, LCE3A, SLC27A3, ADAR, GON4L, SYT11, SSR2, SEMA4A, MIR9-1HG, VDAC1P9, UHMK1, PBX1-AS1, ENSG00000203307, MPZL1, ATP1B1, F5,
SCYL3, AXDND1, STX6, GLUL, NIBAN1, GLRX2, LGR6, CHI3L1, TMCC2, DYRK3, DYRK3-AS1, RNU6-403P, BROX, AIDA, NVL, DNAH14, ENSG00000289962, EPHX1, JMJD4, C1orf35, URB2, GALNT2, TSNAX, TSNAX-DT, TSNAX-DISC1,
ENSG00000287856, SIPA1L2, MAP10, LYST, HEATR1, OPN3, CHML, AL133390.1, SDCCAG8, ENSG00000289055, BX323046.2, COX20, HNRNPU, BX323046.1, ENSG00000252011, ENSG00000226191, ENSG00000289367, DIP2C-AS2, GDI2, KIN, ATP5F1C, FAM107B, CDNF, HSPA14, MSANTD7,
SUV39H2, ENSG00000272853, LINC02643, DNAJC1, PIP4K2A, PDSS1, SELENOOLP, ENSG00000279212, ENSG00000290843, KIF5B, ZNF37A, ENSG00000283930, ZNF37BP, TMEM273, HNRNPH3, PBLD, CCAR1, SRGN, PRF1, DNAJC9, DNAJC9-AS1, MRPS16, ENSG00000227540, ADK, ZMIZ1-AS1,
WAPL, WAPL-DT, ENSG00000271880, ENSG00000272734, AL136982.7, SHLD2, AVPI1, ENTPD7, AL133353.1, ERLIN1, PPRC1, CFAP58, CFAP58-DT, MXI1, SHOC2, BBIP1, ENSG00000233547, CASP7, ENSG00000288933, SFXN4, WDR11, WDR11-DT, MIR3941, EEF1AKMT2, ENSG00000258539,
BCCIP, UROS, LOC124902559, CALY, PHRF1, TOLLIP, TOLLIP-DT, RHOG, ENSG00000291143, STK33, SWAP70, EIF4G2, LOC101928053, BTBD10, AC021269.3, CYP2R1, E2F8, BDNF, DNAJC24, DCDC1, C11orf91, IFTAP, RAG2, PRDM11, PHF21A,
PSMC3, AGBL2, ZDHHC5, MED19, TMX2, TMX2-CTNND1, FAM111A, MS4A15, TKFC, DDB1, CPSF7, SDHAF2, ENSG00000256591, LRRC10B, MIR4488, FADS1, MTA2, STX5, STX5-DT, DNAJC4, SLC25A45, ENSG00000289883, EHBP1L1, ENSG00000289339, AP5B1,
CTSW, BRMS1, B4GAT1-DT, AP003419.2, CLCF1, AP003419.3, GSTP1, PPP6R3, SHANK2, ARHGEF17, RAB6A, AP002770.1, CAPN5, PAK1, ALG8, KCTD21-AS1, AP003086.1, CCDC83, ENSG00000279742, EED, ENSG00000288809, ME3, FUT4, ENSG00000280167, ENSG00000245552,
IL10RA, AP001267.4, ENSG00000289124, DRC12, NECTIN1-AS1, OAF, NINJ2-AS1, AKAP3, NDUFA9, ENSG00000255639, USP5, C12orf57, RNU7-1, U47924.2, C3AR1, CLEC4A, CLECL1P, CD69, MAGOHB, ETV6, BORCS5, LOH12CR2, BCAT1, STK38L, CCDC91,
AC022364.1, LINC00941, AC010198.1, GXYLT1, PPHLN1, ZNF641, AC090115.1, CCNT1, WNT1, KMT2D, TUBA1A, TAMALIN, ITGB7, PRR13, ENSG00000257379, ENSG00000289854, DNAJC14, TMEM198B, SMARCC2, AC073896.4, COQ10A, AC026120.3, R3HDM2, R3HDM2-DT, MARS1,
TBK1, LGR5, ENSG00000139323, POC1B-GALNT4, NUDT4, SNRPF, SNRPF-DT, AC008149.1, ENSG00000287454, NEDD1, TMPO, TMPO-AS1, APAF1, IKBIP, DRAM1, AC084398.2, HCFC2, ALDH1L2, WASHC4, RIC8B, ENSG00000257545, MTERF2, AC007637.1, ACACB, ANKRD13A,
ENSG00000280426, SH2B3, PTPN11, DDX54, RITA1, AC009731.1, SUDS3, LOC124903031, BICDL1, C12orf43, ENSG00000280138, SNRNP35, CCDC92, ZNF664, ENSG00000274874, PUS1, ENSG00000255992, ENSG00000256632, ZNF84, ZNF84-DT, TPTE2-AS1, GJB2, SPATA13, ENSG00000273167, SLC7A1,
FRY, NBEA, RFXAP, ENSG00000215483, CCDC122, LACC1, ESD, NUDT15, DIAPH3, AL353660.1, LMO7, LMO7-AS1, ENSG00000225579, SPRY2, TGDS, AL442067.3, RAP2A, ENSG00000289594, TPP2, LIG4, ABHD13, ENSG00000289010, AL353704.1, TUBGCP3, MCF2L,
PIP4P1, ENSG00000259060, ANG, ENSG00000280129, PABPN1, PCK2, EMC9, TINF2, ENSG00000289979, LRR1, ARF6, L2HGDH, ARMH4, PALS1, ATP6V1D, EIF2S1, SLC39A9, ERH, COX16, DLST, GPATCH2L, AC016526.4, CEP128, STON2, GALC,
ENSG00000258446, DDX24, IFI27L1, EVL, ENSG00000258982, SLC25A29, PACS2, TEX22, SNRPN, ENSG00000214265, SNURF, KLF13, ENSG00000288808, PLCB2, INAFM2, INO80, OIP5, NUSAP1, TYRO3, SNAP23, CCNDBP1, AC068724.1, LOC124903478, SPG11, BLOC1S6,
ENSG00000260170, TMOD3, LINC03065, POLR2M, APH1B, SPG21, RNU5A-1, ENSG00000289992, ADPGK-AS1, CD276, SEMA7A, ARID3B, IREB2, PSMA4, TLNRD1, MIR7706, FANCI, POLGARF, IDH2, HDDC3, MEF2A, LOC124903567, MRPL28, ANTKMT, IFT140,
EME2, NUBP2, SPSB3, PRSS30P, ENSG00000289222, ENSG00000263212, LOC105371062, DNAJA3, LITAF, NDE1, SMG1, ENSG00000260352, ENSG00000260430, AC005632.3, UBFD1, EARS2, AC008731.1, DCTPP1, FBXL19, FBXL19-AS1, SETD1A, AC135048.3, AC135050.4, NUP93, CCDC102A
